cartilage development
Homo sapiens, Harmonizome dataset GO Biological Process Annotations 2015

The process whose specific outcome is the progression of a cartilage element over time, from its formation to the mature structure. Cartilage elements are skeletal elements that consist of connective tissue dominated by extracellular matrix containing collagen type II and large amounts of proteoglycan, particularly chondroitin sulfate. (Gene Ontology, GO_0051216)

Link: http://amigo.geneontology.org/amigo/term/GO:0051216
Set type: biological process

Genes (75):
ATP7A, BBS2, BMP3, BMP5, BMP6, BMP7, BMP8A, BMP8B, BMPR1A, CD44, CHI3L1, CHRDL2, CNMD, COL10A1, COL11A2, COL1A1, COL2A1, COL9A1, COMP, CREB3L2, CSGALNACT1, DICER1, DLX2, EDN1, ESRRA,
EVC, FBXW4, GDF2, GHRL, GNAS, HES5, HIF1A, HOXA11, HOXA3, HOXB3, HOXC4, HOXD11, HOXD3, HSPG2, HYAL1, HYAL2, HYAL3, IHH, IL17F, ITGB8, LUM, MAPK3, MKKS, MMP13, NOG,
PAX7, PITX1, PKD1, PRRX1, PRRX2, RARA, RARB, RARG, SATB2, SHOX2, SIK3, SMAD1, SMAD5, SMAD9, SOX5, SOX6, SOX9, SULF1, SULF2, THBS1, THBS3, TYMS, WNT5A, ZBTB16, ZEB1
